# PARATHYROID GLAND

Organism: Homo sapiens
Source: Enrichr library TISSUES Experimental 2025
Set type: genes or proteins expressed in a tissue or cell type
Resource: https://tissues.jensenlab.org/Search

Genes (1916):
CCR9, SEC24B, MINDY2, THAP12, GUK1, UEVLD, HTATSF1, PDS5B, KIAA1958, ANO10, G6PC1, COA6, LMOD3, PSMD5, PUM2, NLRP2, FARSA, FAM227A, MRPL36, GPR173, SENP7, DCAF8L1, ARHGAP35, ARL14EP, LAPTM5,
TMEM156, TBCA, DKK4, CYRIA, SF3A1, PCSK4, GCC2, PNKP, PPEF2, NPPC, HACD2, B3GLCT, AGA, ALKBH1, NDST3, DIPK2A, UGDH, ARHGAP40, RNF122, PSMB7, USP54, BORA, MYO1H, SEC24C, TGFA,
SACS, DNAAF2, IFT22, KEL, GCC1, PSMD13, ATP6V1C1, FAM78B, PLA1A, CST9, NOL7, CHTOP, SF3B3, RAB12, ZP2, YPEL2, DMAC2L, RAD23B, OTUD7B, RYR3, SNRPG, LSMEM1, ZNF566, AGBL4, UCN3,
STK17A, CCDC15, PDE7B, NTMT1, AFAP1L2, MRPS14, ZNF593, CELSR3, VAPB, MYO3B, RAB15, SCAF8, SCAP, SLC25A12, PTPN12, MRPL9, HDGF, GJD4, BUB1, RASEF, ADCY9, CREB1, COMTD1, CD59, XRN2,
MICU1, RHOBTB3, SPRY2, NMNAT3, FMNL2, APOL5, BRF2, ZDHHC23, RNF115, KRT19, NRSN2, CRACR2B, NDUFAF3, TSLIG3B, H2BW2, FKBP1B, RNF141, ADCY4, ADIG, POMP, ZFP90, NT5DC2, LYSMD2, TUBG1, MRPL42,
ADAM17, MERTK, GBA1, PDE3B, TOMM20, CHST2, UQCRC1, COPG1, ALG8, CIMIP2A, SLIRP, PCDHA6, RPP14, FRK, SYT5, FAM162A, GRTP1, GALNT8, GPATCH2, DHX36, SESN2, RCOR2, GTPBP2, PTCH1, DUS1L,
KIF20B, DCHS1, SYNJ2, ITFG1, TMEM266, GPR139, LRCH3, TMEM229B, PNPO, CD244, RNF114, SHISA6, PEBP4, CBX5, FOXD3, HSPBAP1, C1GALT1C1, LDHD, RSPH14, CHD4, RBM8A, CBR3, GPR3, TMIGD1, TENM1,
TULP4, UBE3B, PGAP2, WFDC1, ALKBH5, FAM13A, TET1, CHGA, PHKA1, MARCHF10, CLN6, SUN2, NELFA, KRT38, SGO1, PCCB, TMPPE, CCDC124, TUBG2, ETFDH, S100Z, LRPPRC, FASTKD4, COMMD3-BMI1, RPS11,
S1PR4, IPO4, ABCA7, FAIM, AS3MT, PLAAT1, ADGRG2, LRRC45, TMEM192, SYT17, TTPAL, TIGD3, LGI1, TIMM10, ANAPC16, MAPKAPK2, NDUFA9, PCYT2, VGLL4, TOP2B, LZTS3, BCLAF1, GLRX5, ATP5PD, CCNT1,
MYOG, SCFD2, AKAP1, METTL4, MRPL53, POLRMT, RNF19A, HTRA1, RHBDF2, FMO5, ANP32A, HNRNPF, YPEL3, NDRG1, RIC8B, MRPS22, AIMP2, PALMD, H1-2, INIP, GATA4, CYP7B1, TM2D3, LHX6, FUS,
LRRC8C, TAFA2, FAHD2B, UBA3, RRP1B, KIF16B, BEND4, EFHC1, LDHAL6A, VPS35, MRPL16, CCAR1, ZBTB4, HIBADH, IMMT, PNLIPRP3, TGOLN2, HOXB9, PRKAR2A, CCDC117, MAP2K7, RB1CC1, SMTNL2, NUDT21, LYPLAL1,
ENPP4, MCCC2, NLK, MRRF, DTWD1, NARS2, PRKAA1, IL17RB, NT5C, CLYBL, ZNF232, ALDH1A2, AFAP1L1, TEX2, CAPN1, DTYMK, MICOS10, SENP1, PABPN1, EEF1D, TGM5, NR3C1, TLR9, EIF2S1, SARAF,
RBFOX1, SRSF6, GALE, SEMA6A, ZNF608, RIMS2, USP44, YBX1, SNAI1, ANO6, ATP5F1C, POLR1F, CD300LD, DHX9, DNAJC7, XK, ZBTB44, B9D1, KRTAP8-1, ZSCAN2, NNT, ZNF146, ZBED8L, RNF214, MAGT1,
ST20-MTHFS, HSDL2, MOB1A, MECR, PRMT8, ZNF540, SMARCD1, LIFR, PRICKLE3, INTU, TOR1AIP1, FNDC3A, ADPRS, DUSP14, ZMAT2, LTB4R2, ATP13A4, IFT38, ATL1, EDA, RNASEK, NARS1, EIF1, FAM111A, ERMARD,
MARS1, MX1, TMEM41B, DPAGT1, GTF2I, CIAO3, WRAP53, MED15, HMGB1, ARHGEF2, DNAJC2, KAT2A, KHDRBS1, HTR4, RGS19, KLF15, BCKDHA, HNRNPL, NEMF, TMUB2, TREML2, LRP6, SSMEM1, LPCAT1, RALY,
DSCC1, ATP7B, ING3, QRICH1, MMUT, DBNL, IL7R, GTF2F1, PIAS1, ILF3, CIBAR1, ZNF563, PDE4DIP, RDH13, ELMO3, JSRP1, H3-5, CIAO2B, CDHR4, NANS, YTHDC1, KCNMB1, COPB2, CSRNP3, DDX59,
KTI12, PGAP3, IFT122, ENPEP, COQ6, ADGRG5, SLC7A5, HMGCL, RASSF8, EFCAB14, TBC1D15, ETV4, FAM174B, FOXS1, EPHA2, DDB1, ECI1, NDUFAF6, HNRNPC, GCSH, GANC, CRHR2, PTCD3, TTLL6, MTIF3,
CABLES2, FAM3C, ALCAM, GOLGB1, SEC24D, SAMD7, CRY2, TRPM7, KANK1, EFNB1, MROH9, INHBA, DRC7, SAC3D1, CORO1C, LDOC1, H3C7, HP1BP3, PTGR2, ZSCAN18, MPPE1, PPP1R14B, UBTF, SCNN1D, CACNG1,
ZCCHC24, KDM3B, CYP4Z1, ACOT13, TOM1, TMEM245, COX11, PCDHB1, CRTC1, MRPL19, CCDC8, ARMCX2, ANXA11, HNRNPA2B1, UCN, DSTYK, DNASE1L3, SLC29A2, ZFAND5, POLR2F, PHEX, M1AP, PMFBP1, ZSCAN22, NPRL2,
PMEPA1, PODNL1, BRPF3, RASGRF2, COA5, SLC52A1, CDK16, NDUFAF2, TRPV2, ZRANB3, NFE2L2, AP3M2, TIMM50, LOC400499, SRSF9, IDH3A, LRRC27, NSUN5, XKRX, OSTM1, CHCHD3, THUMPD2, SBNO2, ZNF280A, KCNG1,
COX5B, KIF23, PPWD1, ANKRD37, NLRP7, LRTM1, WDR33, SYPL1, KGD4, PCNT, AGAP2, PHC3, DGCR8, TP53AIP1, AURKC, MICOS13, HAUS1, TAAR1, ABCC2, IL13RA1, GPR137, FZD6, GNB1L, SRRM3, TRO,
IKZF4, LYRM7, DECR1, WNT7B, RPL35A, PFKM, PSMC2, CLCC1, ZMYND10, PIN4, SLC15A5, TESC, FBLN7, SLC67A2, GSTZ1, BDH1, EEF1AKMT3, BRD7, GFOD1, USP1, RHEX, SLX1B, ZNF454, ALG12, MDM4,
TTC32, SNX8, TMEM126A, TAOK1, ICOSLG, RTN4R, PPP2R1B, PPM1G, TIMCC, PRSS55, FAAP24, ATP6AP1, RIC3, DHRS9, DBR1, ZBTB34, TIMM10B, ACSS3, DCDC2C, SHPRH, PMPCA, PODXL2, SLC25A27, RNF20, BUD13,
VPS26C, HNRNPU, IBA57, CNTD1, HUWE1, BOLA1, SPMIP8, FKBP9, TPBG, TMEM176B, SLC40A1, APBA1, IFT20, SMPD1, PAICS, EXOC1, MRPS23, EIF4A3, RASA3, CDC26, ARFGEF2, CHMP2A, CES2, PCGF3, TMEM196,
ZSCAN30, DCPS, BLOC1S1, MRPL11, HIGD2A, RNF150, DSC3, UPF1, FKBP15, ZBTB20, GANAB, PRODH, CRABP1, YPEL1, MBD4, CCT7, AGO2, NMRAL1, PRG2, MAP3K8, ADAM29, TLE1, NXF1, NDUFA13, RPL37,
RPS7, SNRNP27, MYD88, POLR3B, SLC9B2, ECE1, STX8, CD300A, TYK2, LSM8, SUCLA2, APOBEC3A_B, EFCAB3, FASTK, EML2, PLPP2, SCN1A, S1PR1, SGSM3, CRH, COMMD1, FITM1, HCCS, SET, SRRM2,
ABHD12B, CCDC51, BSPRY, PVALB, NUDC, SPRY3, TIMM13, CHI3L2, ZNF384, RBM38, MN1, DRD1, ADAD1, UBASH3B, PCMTD2, ZNHIT1, KHSRP, PEX19, TENT4A, MARCHF2, SUCLG1, DNAJB1, KYAT3, FIS1, ZNF445,
TGIF1, LAMTOR1, STAU2, PRDM10, COLEC12, PRLR, BOC, TXNRD2, DHTKD1, COPS7B, RBKS, ALLC, DRICH1, ALYREF, ALAD, ESRP2, HINT2, RAD54B, RAMAC, LARP4, PCBP3, LRRC61, ARHGEF12, RASAL1, SLC35B4,
MRPS30, RARG, CDC14A, KRT37, TP53BP2, FARP2, CHCHD2, PECR, ISOC2, HEXIM2, GPR31, ACSL1, HAT1, STARD6, ZBTB10, DLST, ASDURF, CRAT, MDM2, DACH2, DAD1, NEUROG2, HNRNPM, H1-0, ANP32E,
ANKRD31, FZR1, IFFO2, CMTM4, KDM2A, FNIP1, CHODL, RNMT, QTRT1, PLAAT3, FAM221B, OSBP2, HSF1, GTF2E1, LXN, TMEM69, KPTN, KPNA7, MCF2, PABIR2, FKBP5, RNF222, CCDC90B, ACTL6A, ZNF71,
PQBP1, CCDC172, GLYR1, ABCC3, ST3GAL3, KANK4, TRIM32, PHF3, NDUFB11, EFNA2, PBRM1, PHF12, SPAG5, ZDHHC15, KIAA1217, ATAD3A, RBM42, FEZ2, MCRS1, MBD5, SYMPK, SPIDR, NANOS1, CRACDL, PPP2R3A,
RAB34, SAMM50, ASB5, PREB, ZNF296, NDUFA5, COQ3, SNAPIN, ERCC3, ABCD3, GET4, MAGEB17, OCIAD2, DHRS3, GTPBP4, MCHR1, PLAC9, ZC3H18, TDRKH, CBLL1, ANXA7, DEFB116, CRCP, TTI2, ZNF823,
CXCL14, AKR1C3, GSR, COG5, RFX5, EXOSC2, GPR75-ASB3, HEATR9, HRNR, TPMT, TRIP11, SLC31A2, PPT1, TNFRSF1A, MB21D2, IMMP2L, GTF2A1, PPP1R21, ITGAV, EOMES, CFAP46, FBXO33, COMMD2, ACHE, THOC3,
CWC25, PCCA, ATPAF2, SMCO4, IFITM2, PCSK6, DNAJC4, OR51T1, ZCCHC8, MARK2, PCDHB12, CDK12, CCDC186, CUL3, VAV1, OR2D3, FGFBP2, MYOF, CCNDBP1, AP4S1, POC5, PRKAB2, FKBP8, PIK3CA, ADCK5,
SYT10, MRAP, SSRP1, CD151, LMNA, ZNF75D, ARHGEF17, PDCD2, SF3A2, TMPRSS4, UCK1, KCNJ16, FURIN, ZNF181, TUSC3, MRPL21, DEFB121, CNOT8, RBM25, DNAAF1, LIMS1, ENC1, CANT1, CARD16, RPS6KA6,
CASR, ZNF383, MYNN, RPAP1, ZNF618, EI24, SPECC1, CCDC43, RSRC1, UBAC1, EMC8, OIP5, SEMA4B, RBM26, ST6GALNAC1, INO80D, SLC25A11, DNAJC13, EN1, NPM2, TRAP1, KIF13B, HOXC5, RNF43, SHMT1,
TIGD7, TM4SF5, MAP3K1, CDC42SE1, FRMD4A, DCTN3, CAMKK2, DLG1, SDHAF4, SPG11, CTSV, CYB5B, GTPBP10, TBR1, FAM186A, GPD2, KAT5, H3-4, RAB5A, ZNF322, NR3C2, ANKRD33B, KNSTRN, DEK, RPL27,
UBA5, VWA2, MSI1, AFF3, RGS6, UNC50, MORF4L2, SMAD3, ATP5IF1, PPM1M, USP30, PTDSS1, ILKAP, AKR1C4, TLCD1, ARFGAP2, PLXND1, WRAP73, AFAP1, DNAI4, RSRC2, ACADM, CACNA1E, OBI1, GPATCH8,
PRKAB1, KLHL26, LYSMD3, CHD9, TSNAXIP1, NDUFV2, AKT1S1, TMEM132C, ENAH, PSMC5, ABCA12, HMGCLL1, ITGB8, ABHD18, ZNF268, ZNF615, WFS1, TMEM9B, HSD17B12, ENTPD4, CCDC88B, IL18R1, FES, HCFC2, SSBP2,
RFLNB, KLHDC8A, LRRC70, NCKIPSD, KHDC3L, ZNF70, EWSR1, EDAR, TMEM120B, LDLRAD4, MEOX1, CENPE, ZKSCAN2, GOLM2, TNFSF18, MAPK6, POMGNT1, ROBO1, ENDOD1, ARID1B, FAM50A, COPA, NDUFS4, TSR3, ABHD2,
MELK, FKBP1C, APLP2, SMIM20, LRRC15, SCO1, LHX1, STK33, DYNC2H1, DDX42, SIAH1, ZCRB1, SECISBP2L, METTL6, MRPL40, TOMM22, TREM1, AKT2, COX5A, HDDC3, BCAS4, SCRN3, LAMTOR3, GPAT4, SETDB1,
PAXX, ABLIM2, FTO, CTC1, CHCHD6, PPP4R3A, PRDM8, KIAA0586, MCTP2, ZNF81, GFER, MTCH1, NETO2, PLK4, DUSP22, CHRNA4, SGMS2, TOM1L2, MRPL51, OTULIN, MRPL34, SMARCC2, EVC2, AQP11, SYNRG,
PDZD9, LEKR1, SGSM1, UQCC1, DERL1, ZNF3, ABCB8, KDM7A, GLRX, ASCC3, DZANK1, AKAP7, ZSCAN29, LAMTOR2, KAZALD1, SLC43A1, NR1D1, RCC1L, THRAP3, UBR7, MRPL50, TEX9, CSNK2A2, JKAMP, HAO2,
PDCD6IP, ITGAX, PPP1R8, COQ7, CA13, OR2M4, CMC4, SERAC1, CRBN, CKS2, HOXA6, TFDP2, SLC10A1, KBTBD11, SZRD1, BACE2, NOBOX, TVP23A, RPL31, MRPL4, AP1G1, ATAD3B, ZNF346, RPS14, ISG20L2,
PACC1, DOHH, PHF11, LIME1, FAHD1, FKBP14, RBBP9, MRPL15, STK35, KRT86, HAUS8, ANKAR, TMSB4X, NDUFS3, RELA, FXR2, ARL13A, ZSCAN20, IRS4, SERTAD2, PLA2G10, PRR7, SQOR, ALAS1, CHRFAM7A,
DCC, RUVBL2, TMEM143, SLC35F4, KCNJ6, ATM, EXOG, HMGCR, MYO5B, CALHM2, LRIT3, EIF2AK1, KCNQ1, ZNF792, NDUFA3, HMGN5, ARFRP1, ARL16, ACAD9, CYB5R1, CLDN12, ROMO1, COMT, LIN28A, PDCD1LG2,
RLIM, KIAA0319, RPA3, HADH, MPC2, PAQR6, DNM1L, DDX46, MACROD1, DVL1, HSPA9, SLITRK5, RALGAPA2, GALNS, BCL6B, MAPK1IP1L, RPL10A, COA4, PCYT1A, TMEM106C, PXYLP1, SCPEP1, MTFMT, TMEM184C, MRTFB,
RBM12, ZMYND19, IRX6, USP9X, LRBA, WDR37, EYA2, EXTL2, BLOC1S6, RBL2, CNBD2, SLC3A2, KMT5B, LIN7C, TMEM164, PPFIBP2, ZHX3, TLK1, CHCHD7, NCOA1, NELFB, FAM241A, IRF2BPL, CKMT2, ESF1,
PSME3, MTRES1, PAFAH1B1, HEXB, CPSF2, MGMT, ZBTB37, RNF149, POC1B, TBC1D13, COL5A3, SOAT1, FGF9, KCNJ13, RNF17, POU6F1, DYM, ALDH6A1, RHOBTB1, NPS, FCHSD1, TMEM168, FAM193B, AGBL2, UQCRFS1,
ADGRE3, RTP5, HAL, EP400, PRAME, PPP2R3C, PALD1, ATPAF1, CCNT2, ZNF516, COX6A1, FAM53B, CES5A, COG3, PCSK1, SNX7, PSMC1, KLHL11, CADM4, SPTBN1, PHACTR3, PFN3, MIPOL1, TRABD, ADGRG4,
NADK2, DYNC1H1, COX6C, CDK9, MDH2, AUH, CENPU, AMT, KATNB1, YIPF2, RAB5B, CMC1, ZDHHC20, TMEM176A, MAPK7, PFKP, ZNF569, COQ8A, EDARADD, SIX1, AAGAB, ASB1, SPX, LRRC73, B2M,
CCDC27, HARS1, TAS1R1, SNRNP40, KHNYN, EFNA4, TUFM, KRTAP23-1, HDAC10, ZNF570, MFNG, INHBB, HDAC2, NUCB2, BCAT2, MATK, NFYB, RIIAD1, SRSF1, DMRT2, IL4R, EPHA1, OR8S1, NR2F1, PPP6C,
STX17, ASTL, ITGA7, MBTPS2, ATF6, ZNF513, ZNF75A, ARMC10, NAV2, GPC6, CDKN2D, MTX3, SUOX, MCM3AP, SMCR8, ABCG8, TRIP4, RTP2, NTAQ1, LRRC55, INCA1, CD300LG, LRRC47, SPSB3, CUL5,
PSMD2, CTPS1, NBEAL1, ZNF660, ACSL4, WFDC8, MRPL45, PPP1R3B, ANKS6, PRKX, BEST3, TRAK2, MYL6, SUGP1, HAUS2, ZKSCAN8, ANKRD11, PAXBP1, NIPAL3, PDHX, RAD51B, ZNF683, ARSD, DDX60, HHAT,
RPL23A, GRPEL1, MRE11, FHDC1, SMIM29, GSTK1, COLEC10, DUSP10, TMEM141, ADGRL1, HNRNPK, ZNF547, PRP4K, ATP5F1D, BLM, IKBKG, EIF1AX, RBM10, CNIH4, ABCA9, NRIP3, DHRS1, MPHOSPH8, MIDEAS, BMP3,
COIL, NUMA1, LAMTOR4, RPIA, MRPL20, XPA, CAPRIN1, PRPF4, PRR13, HNRNPA3, TSSK3, FAM117A, FOS, GMPR, CHST10, BYSL, URB1, DQX1, LENEP, TCF25, KRTAP21-3, MTA2, SSR3, CDKN1C, ATP5ME,
DNA2, ANAPC5, NUDT1, LNPK, KRT40, RBMS2, METTL18, FANCE, NDUFS5, SOCS1, MATCAP1, ENTHD1, PMP22, NOL3, MORN1, SLC51B, KARS1, OXCT1, PHB1, DUSP13A, PPIE, ERN2, ANXA9, TTC7A, FLRT3,
FMC1-LUC7L2, ACSL3, NAXE, BPNT2, BTAF1, QPCT, KSR1, GRIK1, PHF14, MORC3, FGD2, YPEL4, TTC19, HSP90B1, STK32B, KANSL2, RPS6KC1, DGLUCY, OR10Q1, NPSR1, TMEM44, ECSIT, HMX2, MYEF2, FAM107B,
PLK5, DPYSL4, ETV5, KDM1A, ZNF474, CTXN1, PTPMT1, GTF2E2, PBXIP1, LRRC8D, SART3, TLR5, PXMP4, TNKS, RAB23, SERF2, TOGARAM2, TRIM35, AFG3L2, ZNF18, CCDC70, MRPL39, RNASE11, GLT6D1, CMKLR2,
PLD2, RBBP7, CCDC7, CCDC141, COPS3, PURG, FXR1, ZNF420, KLHL5, RTP3, COX14, POLK, LEMD2, PGF, XRCC6, RABGGTA, SF3B6, ZNF90, SKIL, SEM1, ACOT9, HEXIM1, GEMIN5, HTR1D, RUSC2,
PIF1, SYT6, UNG, TIMM9, ETFB, KCNH3, PRAG1, SLC27A3, TBL1XR1, ALDH9A1, BCLAF3, RAB9A, TAF4B, SFTPA2, MOB1B, FIBIN, MRPL55, WDR88, ICA1L, CCP110, PTPN9, MAFB, BLTP2, MPV17L, BRD3,
GLI2, LIPT2, ATP5F1A, MRNIP, NEDD1, KDM5A, MRGPRD, FKBP7, CEP350, PLEKHM2, TBL1X, U2AF1L4, SF3A3, PIPOX, SAFB, SLF2, KIF25, RBM5, CLDN15, ROBO3, PLAAT2, FRZB, MORN5, CSTF1, ELAVL1,
RAD9B, LRRC3B, PUS7, NHEJ1, GCDH, GINS4, ZDHHC5, MAGED2, CS, AIFM1, TOR1A, KASH5, NKAP, G3BP2, MRPL10, ETNK2, APPL2, BAG3, METRN, AIM2, TECPR2, KPNA6, SCAMP2, SMOC1, ZNF507,
GARIN6, AGL, ENPP1, CAV3, MCU, NPY5R, BDKRB1, ZNF207, LARP6, RDH14, ITGB1, RANBP10, LTA4H, MKLN1, HDGFL2, NECTIN3, KLHL14, TIMM44, NAA35, TMEM109, DTX3, ALDH5A1, RPS6KB2, SLC6A8, TRA2B,
GALNT11, UNC93A, NOA1, ARG2, PRPF19, PSMD14, SFXN4, DCAF11, KEAP1, CSTF2, PTRH1, CTPS2, RRP36, ARSA, ERG28, NAA80, PDK4, LRRC75B, MSANTD2, SDHAF2, SNX33, PHLDA2, SYF2, USP13, GGA3,
CPSF6, TXNDC16, ACADSB, FUBP1, SLCO4C1, NAXD, NR5A2, CDC16, RHOJ, H3C13, CIAO1, NUDT8, OTP, OCRL, PAF1, CLOCK, JPH3, NDUFAF7, DPPA2, MGP, PLEKHD1, DDX41, STK26, TMEM9, CBR4,
MRPL23, TUBGCP5, COXFA4, MRAS, TXN2, HPS6, TRIM47, LRRC17, PLK2, ZGPAT, TMEM204, TCEAL1, KLF9, OTOP3, ZBED8, ANKRD6, GALNT1, ZNF514, NRSN1, MAP7D2, IFT80, TNPO1, TMEM144, CCNY, LPL,
CEP76, STARD3, ISYNA1, NMNAT2, H1-4, PDCD11, CKAP5, CENPI, PIP4P2, KXD1, CHRNA10, AQP6, RASSF2, MCPH1, PAX9, SORBS1, PMAIP1, SLC30A9, CDT1, ZNF695, AKAP8, LRRC31, RBM39, SLC36A1, ZBTB26,
FGF3, ITGA9, TNRC6A, BMPER, SPOCK2, PEAK1, SUCLG2, ARHGEF33, DALRD3, ARMC1, AVPR2, TMOD3, CMTM2, LMAN2L, MRPL44, SMYD2, MRPS18C, PPP1R7, GADD45GIP1, FKBP3, CECR2, MRPL52, FST, NUDT12, NCK1,
IFITM3, NGLY1, MPZ, CDYL, CTSA, SLC35H1, OR8U3, ZFHX4, SRSF11, NONO, EIF5, NOL4, KIAA0753, EFTUD2, GABPB1, FFAR4, CALHM3, NIPSNAP2, VSTM2L, CATSPERG, PPEF1, ERP29, SETDB2, MCIDAS, ZNF541,
CYP2R1, RAB7A, EXOSC9, PIK3C2A, MOCS2, MCOLN1, RPL15, LAMTOR5, PSMC3, DPH6, CARD10, SFSWAP, GNB2, SMAP1, FTL, DOCK7, INTS8, IDUA, ACAD8, ALKBH4, KLF3, TRAPPC1, PCDHB11, PTRH2, MEAK7,
PCDHA4, TANC2, PEX13, KLHL6, GLT8D2, COQ9, UAP1L1, ZNF567, MEPCE, PRRG3, RBM34, KIF21B, ARL2, TMEM88, SWI5, ACOT8, ABCA5, PIDD1, B3GNT9, UQCC3, KLK10, RPL10L, TSPAN1, CAPNS1, BNIP3L,
UQCRB, HCRT, GPATCH4, SPATA31D1, ZNFX1, CCDC160, CCDC69, TMEM87A, PRR33, SLC16A2, POLR2B, ACSM4, AMIGO2, ZBTB21, FSTL5, DHRS7B, TMEM230, MTX1, RBBP5, OGDHL, SCGB2B2, TAX1BP1, GABRA3, RXRG, PXT1,
LAP3, ABHD11, PRKACG, GAR1, NME6, OSGIN2, MLF2, YWHAZ, MICU2, MTARC2, NPEPPS, ATP23, PTBP1, RAVER2, ACO2, C1GALT1, TMEM225, ATP7A, HIPK2, TRIM7, TRAK1, UQCRQ, PHC1, UTS2B, HNRNPAB,
THAP11, NFKBIB, HMG20A, HSPBP1, ODAD1, PHF2, DEFB131A, PCDH18, ALOXE3, EIF4A2, TAF12, MPC1, ZNF134, INO80E, PADI3, ZBED11, EIF5B, SLC4A5, COPS5, FBH1, UBQLN2, YAF2, DCTN2, ORC5, SPDYC,
CNTF, PALS2, IDH3B, OCIAD1, GTF3C1, ALDH4A1, SETD1A, ATG12, TM9SF3, EMSY, VCP, USP22, CISD2, MCAT, PTAR1, ESR2, BAG5, ABRAXAS1, HLA-E, FLT3, SAXO5, KLHDC1, KIAA1549, CDK4, CLPSL2,
PALB2, RNF14, TRNT1, ZNF614, PPA2, UCHL5, POLR3A, GABRA2, SLC25A15, AP5Z1, JMJD6, SRBD1, ARHGAP6, ARHGAP12, TOP1MT, SMC1A
